# TTC14

Organism: Homo sapiens
Source: miEAA, miRTarBase mature

microRNAs (10):
- hsa-miR-3916
- hsa-miR-6808-3p
- hsa-miR-3605-5p
- hsa-miR-6077
- hsa-miR-3682-3p
- hsa-miR-7973
- hsa-miR-3125
- hsa-miR-1272
- hsa-miR-6859-5p
- hsa-miR-5197-3p
